Lirafugratinib
Homo sapiens, Probes & Drugs

Targets (8):
- CYP2C9 (cytochrome P450 family 2 subfamily C member 9): biochemical pActivity 5.11
- FGFR4 (fibroblast growth factor receptor 4): biochemical pActivity 4.75
- CYP2D6 (cytochrome P450 family 2 subfamily D member 6 (gene/pseudogene)): biochemical pActivity 5.6
- FGFR3 (fibroblast growth factor receptor 3): biochemical pActivity 6.56
- CYP2C19 (cytochrome P450 family 2 subfamily C member 19): biochemical pActivity 5.77
- FGFR2 (fibroblast growth factor receptor 2): inhibitor; biochemical pActivity 7.0; cellular pActivity 8.37
- FGFR1 (fibroblast growth factor receptor 1): biochemical pActivity 6.06
- CYP3A4 (cytochrome P450 family 3 subfamily A member 4): biochemical pActivity 4.75
